Transcription factor: ZNF350 (zinc finger protein 350)
Species: Homo sapiens
Database: ChEA3 tissue library, endocrine glands
Content: genes co-expressed with the factor in samples of this tissue

Co-expressed genes (300):
ZNF394, HBP1, ZNF14, ZNF44, ZNF627, LRRTM4, ZNF682, ZNF433, ZNF441, ZNF776, AKAP9, SRPK2, ARRDC3, ZNF625-ZNF20, MKLN1, ZNF324, CCNH, NCR3LG1, ZSCAN21, RAB8B, ZNF530, DOK6, PNRC2, RP11-1070B7.2, ZBTB34,
AC004980.7, HRK, EML4, TNFAIP6, CENPC, VCPKMT, SLC19A2, ZNF136, LTN1, B3GNT2, MAGEA12, ZNF256, MCM7, HACD2, RRN3, RP11-39C10.1, NUP153, ZFYVE1, ZBTB10, RBM33, NUP62CL, ZNF887P, RASEF, KCNE4, SEPTIN7P6,
CTD-2006C1.10, XRCC2, RBL1, ZNF644, FANCB, GAPVD1, ZNF586, FAM111B, RAB9BP1, ZKSCAN8, RBM24, ARHGAP5, REV3L, ARRDC4, HNRNPCP7, SOS2, YTHDF2, KRT18P54, EGFL6, SUCLA2P2, ZNF484, MAGEA1, GPANK1, TET1P1, ADAM20,
AMD1, RHOQP1, TIMM29, POM121C, ZNF700, GPNMB, PMS2P3, CYCS, IFRD1, GPR3, RCOR1, RP4-814D15.1, ZNF594, SOCS4, IL23R, RPL7L1P3, CNTRL, PSEN1, SPDYE16, ZNF277, PTGS2, ZNF680P1, RP11-1070B7.3, CNOT4, TPST1,
DDX18P1, RP11-30H9.1, AC073091.2, LAMP2, GNRH1, AC006011.4, AC004980.10, EXOG, MAGEA2B, KLHL11, ZNF620, MAGEA9B, VGF, VCX3A, EIF4EP1, MYH13, ALKBH1, CSAG1, ATP6V1A, WTAP, MAGEC2, ZNF146, HMGB1P14, RRAGD, HDGFL1,
AC000078.5, THAP12P3, KLHDC10, SS18L2, NUP58, ZNF138, CHD1, ARL5B, RP11-272L13.4, ZNF709, XRCC3, ODC1, ZNF367, NPAT, ZNF565, CTD-2561J22.2, RP11-20L24.1, TAF9, ANP32CP, RPL21P121, MTND4P32, ZBTB11, CXADR, RP11-959I15.1, ZNF451,
RALGAPA1P1, DPY19L2P3, ZNF8-ERVK3-1, FERMT2, GREB1L, NEU1, RBM15, VEZF1, FRAT2, PEX13, ZNF155, RP11-295P9.2, INTS4P2, AHR, BAG4, CFHR3, ZNF844, RP11-330M2.4, CENPQ, ZNF649, ZBTB1, ZNF300, BRAF, ZNF35, M6PR,
BAZ1B, EZH2, NUFIP2, UFM1, BP-21201H5.1, GS1-124K5.12, CTD-2540L5.9, LIN54, SHOX2, NBPF26, RP11-1012A1.7, ZNF317, LEMD3, ZNF625, KCTD7, ARMCX5, TMEM38B, YWHAG, DYRK3, OR2L1P, RP11-673E1.3, PAGE2, PDE12, RASAL2, RP11-403B2.10,
RLF, PNP, ATP6V1D, ZNF420, RPL23AP30, KIF24, RAD18, VPS45, PPP1R12A, RBBP4, E2F3, AC006539.3, RP11-173G21.1, RP11-753G20.2, NAA16, VDAC1P12, ZNF789, RP11-335E8.1, DNAJB9, WDR49, RAD17P2, CTDSPL2, CDC25A, KLF10, GLULP6,
RP11-157K17.5, NAMPTP1, TIPARP, PSMD8, CXCL2, CLCN5, CDKN2AIP, MXD1, YES1, GARRE1, SRP54, RP3-407E4.4, ZNF721, FBXO33, USP36, RPRD1B, CHUK, NDUFB8P1, CTBP2P8, ZNF398, MAGEA2, RP11-225N10.3, SKA2, PCDH20, HS3ST2,
MED26, ZNF20, AL136097.1, PNRC2P1, SEC61A2, ARL13B, PRL, TEC, BRI3, VCX3B, USP37, ZNF365, PPM1AP1, CTB-152G17.5, ZNF12, USPL1, PPM1D, ATAD2, CEND1, BARD1, MARK2P8, GNG12, SDCBP, RP13-228J13.6, INSYN2A,
PHB1P12, TMA16P2, TXNDC16, VN1R81P, MTCYBP32, ERI2, PPARGC1A, ADAM17, DTL, RNF17, ATF1, TYW1B, H4C8, UBE4A, VMA21, GPHRB, MTND5P26, CELF1, KLHL26, BNC2, SGPP1, OBP2A, DBF4P1, AP1S2, HEPACAM2
